Organism: Homo sapiens
Source: miEAA, NPInter precursor

microRNAs (2):
hsa-mir-196a-2 hsa-mir-98

microRNA set: MAP2K4
